Organism: Drosophila melanogaster
Source: Gene Ontology annotations
Aspect: cellular component
Evidence codes: IBA biological aspect of ancestor; IDA direct assay; IEA electronic annotation; NAS non-traceable author statement

Genes annotated directly (7):
- Pfdn4: part of, NAS PMID:27025979; IEA; IBA
- CG15676 (uncharacterized protein): part of, IEA; IBA
- Pfdn1: part of, NAS PMID:27025979; IEA
- Pfdn5: part of, IDA PMID:27025979; NAS PMID:27025979; IEA; IBA
- Pfdn2: part of, IDA PMID:27025979; NAS PMID:27025979; IEA; IBA
- Pfdn6: part of, NAS PMID:27025979; IEA; IBA
- mgr (merry-go-round): part of, IDA PMID:27025979; NAS PMID:27025979; IEA; IBA

GO term: prefoldin complex
A multisubunit chaperone that is capable of delivering unfolded proteins to cytosolic chaperonin, which it acts as a cofactor for. In humans, the complex is a heterohexamer of two PFD-alpha and four PFD-beta type subunits. In Saccharomyces cerevisiae, it also acts in the nucleus to regulate the rate of elongation by RNA polymerase II via a direct effect on histone dynamics.
Identifier: GO:0016272
Parent terms: is a protein-containing complex
